SNU13 (Homo sapiens): relations recorded in curated interaction databases

SNU13 interacts with ACOT13 (BioGRID) [PMID 26344197]; ANLN (BioGRID) [PMID 31586073]; ASXL1 (BioGRID) [PMID 36180891]; ASXL2 (BioGRID) [PMID 36180891]; AURKA (BioGRID) [PMID 32989298]; BAP1 (BioGRID) [PMID 35446349]; BCAS2 (BioGRID) [PMID 22939629]; BIRC3 (BioGRID) [PMID 30948266]; BMI1 (IntAct/BioGRID) [PMID 24457600, 34316702]; BOP1 (BioGRID) [PMID 22939629]; BRD4 (BioGRID) [PMID 35987950]; BTF3 (BioGRID) [PMID 33644029]; CALD1 (BioGRID) [PMID 35271311]; CAND1 (IntAct/BioGRID) [PMID 21145461]; CAVIN1 (BioGRID) [PMID 22939629]; CC2D2A (IntAct/BioGRID) [PMID 26638075]; CCNF (BioGRID) [PMID 33729478, 36114006]; CDK2 (BioGRID) [PMID 21319273]; CDK9 (BioGRID) [PMID 26209609]; CDKN2C (IntAct/BioGRID/HPRD) [PMID 16169070]; CDV3 (BioGRID) [PMID 26344197]; CEP164 (IntAct/BioGRID) [PMID 26638075]; CFTR (IntAct) [PMID 36012204]; CHD3 (BioGRID) [PMID 28977666]; CHD4 (BioGRID) [PMID 28977666].
SNU13 interacts with CHMP4B (BioGRID) [PMID 31586073]; CHMP4C (BioGRID) [PMID 31586073]; CHST1 (IntAct/BioGRID) [PMID 21988832]; CIT (BioGRID) [PMID 31586073]; CLVS2 (BioGRID) [PMID 26344197]; CNTROB (IntAct/BioGRID) [PMID 26638075]; CORO1A (BioGRID) [PMID 26344197]; CORO1B (BioGRID) [PMID 26344197]; CORO1C (BioGRID) [PMID 26344197]; CPSF6 (BioGRID) [PMID 35271311]; CTBP1 (IntAct) [PMID 31041561]; CTPS1 (BioGRID) [PMID 26344197]; CUL4B (BioGRID) [PMID 26344197]; DCAF13 (BioGRID) [PMID 29499938]; DDB1 (BioGRID) [PMID 26344197]; DDX18 (BioGRID) [PMID 26344197]; DDX24 (BioGRID) [PMID 26344197]; DDX56 (BioGRID) [PMID 26344197]; DKC1 (BioGRID) [PMID 26344197]; DLD (IntAct/BioGRID) [PMID 29128334]; DLST (IntAct/BioGRID) [PMID 29128334]; DOT1L (BioGRID) [PMID 35850772]; DPH2 (BioGRID) [PMID 26344197]; ECPAS (BioGRID) [PMID 26344197]; ECT2 (BioGRID) [PMID 31586073].
SNU13 interacts with EED (BioGRID) [PMID 24457600]; EEF1A1 (BioGRID) [PMID 26344197]; EFTUD2 (BioGRID) [PMID 28515276]; EIF2A (BioGRID) [PMID 26344197]; EIF6 (BioGRID) [PMID 26344197]; EML2 (BioGRID) [PMID 26344197]; EPB41 (IntAct) [PMID 17353931]; ESR2 (BioGRID) [PMID 29509190]; EZH2 (BioGRID) [PMID 27634302, 36517590]; FARP1 (HPRD) [PMID 16169070]; FBL (IntAct/BioGRID) [PMID 22939629, 26186194, 26344197, 29568061, 35271311]; FGF11 (BioGRID) [PMID 28027390]; FN1 (IntAct/BioGRID) [PMID 19738201]; FOXA1 (BioGRID) [PMID 30572598]; FZR1 (BioGRID) [PMID 33306668]; GCC2 (BioGRID) [PMID 26344197]; GLDC (BioGRID) [PMID 26344197]; GNL3 (BioGRID) [PMID 22939629]; GTF3C1 (IntAct/BioGRID/HPRD) [PMID 16169070]; GTPBP1 (BioGRID) [PMID 26344197]; H4C1 (BioGRID) [PMID 30804502]; H4C11 (BioGRID) [PMID 30804502]; H4C12 (BioGRID) [PMID 30804502]; H4C13 (BioGRID) [PMID 30804502]; H4C14 (BioGRID) [PMID 30804502].
SNU13 interacts with H4C15 (BioGRID) [PMID 30804502]; H4C16 (BioGRID) [PMID 30804502]; H4C2 (BioGRID) [PMID 30804502]; H4C3 (BioGRID) [PMID 30804502]; H4C4 (BioGRID) [PMID 30804502]; H4C5 (BioGRID) [PMID 30804502]; H4C6 (BioGRID) [PMID 30804502]; H4C8 (BioGRID) [PMID 30804502]; H4C9 (BioGRID) [PMID 30804502]; HDLBP (BioGRID) [PMID 36244648]; HEXIM1 (BioGRID) [PMID 29845934]; HNRNPC (BioGRID) [PMID 22939629]; HNRNPK (BioGRID) [PMID 22939629, 26344197]; HNRNPL (BioGRID) [PMID 26344197]; HNRNPM (BioGRID) [PMID 22939629]; HNRNPR (BioGRID) [PMID 26344197]; HNRNPU (BioGRID) [PMID 22939629]; HSD17B10 (IntAct/BioGRID) [PMID 29128334]; HSPB2 (IntAct/BioGRID) [PMID 26465331]; IFI16 (BioGRID) [PMID 25693804]; IL16 (IntAct/BioGRID) [PMID 30021884]; IMPDH1 (BioGRID) [PMID 26344197]; IMPDH2 (BioGRID) [PMID 26344197]; INS (BioGRID) [PMID 32457219]; ITGA4 (BioGRID) [PMID 22623428].
SNU13 interacts with KAT6A (BioGRID) [PMID 36180891]; KBTBD4 (BioGRID) [PMID 33417871]; KDM4B (BioGRID) [PMID 26344197]; KIF14 (BioGRID) [PMID 31586073]; KIF23 (BioGRID) [PMID 31586073]; KTI12 (BioGRID) [PMID 33417976]; LARP7 (BioGRID) [PMID 29845934]; LIN28A (BioGRID) [PMID 24778252]; LMNB1 (BioGRID) [PMID 35271311]; LRIF1 (BioGRID/HPRD) [PMID 16169070]; LSM3 (BioGRID) [PMID 33961781]; LSM5 (IntAct/BioGRID) [PMID 28514442]; LSM6 (BioGRID) [PMID 33961781]; LSM7 (BioGRID) [PMID 33961781]; MAFB (BioGRID) [PMID 31822558]; MAP1LC3B (IntAct/BioGRID) [PMID 21988832]; MAP3K5 (IntAct/BioGRID) [PMID 30021884]; MAPRE1 (BioGRID) [PMID 35271311]; MAPT (IntAct) [PMID 35063084]; MATN2 (BioGRID) [PMID 27684187]; MBD5 (BioGRID) [PMID 36180891]; MBD6 (BioGRID) [PMID 36180891]; MCM2 (BioGRID) [PMID 25963833]; MEN1 (BioGRID) [PMID 35850772]; MEPCE (BioGRID) [PMID 17643375, 29845934].
SNU13 interacts with METTL1 (BioGRID) [PMID 26344197]; METTL16 (BioGRID) [PMID 26344197]; MRTO4 (BioGRID) [PMID 26344197]; MYC (BioGRID) [PMID 35013218, 36424410]; MYCN (BioGRID) [PMID 35013218]; NAA50 (BioGRID) [PMID 26344197]; NFX1 (BioGRID) [PMID 31059266]; NGB (BioGRID) [PMID 31405213]; NIFK (BioGRID) [PMID 22939629]; NIN (IntAct/BioGRID) [PMID 26638075]; NOLC1 (BioGRID) [PMID 22939629, 26344197]; NOP16 (BioGRID) [PMID 22939629]; NOP56 (IntAct/BioGRID) [PMID 12777385, 22939629, 26344197, 30021884]; NOP58 (IntAct/BioGRID) [PMID 22939629, 26344197, 30021884, 35271311]; NR2C2 (BioGRID) [PMID 30463901]; NUFIP1 (IntAct/BioGRID) [PMID 17636026, 24234454, 25404746, 27594683]; NUPR1 (BioGRID) [PMID 32780723]; OASL (IntAct/BioGRID) [PMID 30833792]; PABPC1 (BioGRID) [PMID 26344197]; PABPC3 (BioGRID) [PMID 26344197]; PABPC4 (BioGRID) [PMID 26344197]; PCDHA2 (BioGRID) [PMID 22939629]; PCNA (BioGRID) [PMID 22939629]; PES1 (BioGRID) [PMID 26344197]; PIAS1 (BioGRID) [PMID 34537242].
SNU13 interacts with PIH1D1 (BioGRID) [PMID 28515276]; PLEKHA4 (BioGRID) [PMID 31091453]; POC5 (IntAct) [PMID 35709258]; POLA2 (IntAct/BioGRID) [PMID 16169070]; POLR2A (BioGRID) [PMID 35271311]; PPIH (BioGRID) [PMID 16723661]; PRC1 (BioGRID) [PMID 31586073]; PRKN (BioGRID) [PMID 35256949]; PRPF3 (IntAct/BioGRID) [PMID 16723661, 28514442, 33961781]; PRPF31 (BioGRID) [PMID 16723661, 26275778]; PRPF4 (IntAct/BioGRID) [PMID 16723661, 22863883, 26344197, 26496610, 28514442, 33961781]; PRPF40A (BioGRID) [PMID 22939629]; PRPF6 (BioGRID) [PMID 22939629]; PSMD11 (BioGRID) [PMID 26344197]; PUS7 (BioGRID) [PMID 26344197]; PYHIN1 (BioGRID) [PMID 28077445]; RAB11A (BioGRID) [PMID 35271311]; RAD17 (BioGRID/HPRD) [PMID 10593953]; RAD18 (BioGRID) [PMID 31076518]; RAF1 (BioGRID) [PMID 36244648]; RBM10 (IntAct/BioGRID/HPRD) [PMID 16169070]; RBM39 (BioGRID) [PMID 22939629, 28302793, 35271311]; RBM42 (BioGRID) [PMID 35271311]; RBX1 (BioGRID) [PMID 30349055]; RC3H1 (BioGRID) [PMID 30209976].
SNU13 interacts with RC3H2 (BioGRID) [PMID 30209976]; RFXAP (BioGRID) [PMID 22939629]; RHOU (BioGRID) [PMID 26598620]; RIF1 (IntAct) [PMID 16169070]; RNF113A (BioGRID) [PMID 35819319]; RNF2 (BioGRID) [PMID 24457600]; RNPS1 (BioGRID) [PMID 22939629]; RNU4-1 (BioGRID) [PMID 26275778]; ROCK2 (BioGRID) [PMID 22863883]; RPAP1 (BioGRID) [PMID 26344197]; RPGRIP1L (IntAct/BioGRID) [PMID 26638075]; RPL11 (BioGRID) [PMID 22939629, 26344197]; RPL12 (BioGRID) [PMID 26344197]; RPL15 (BioGRID) [PMID 22939629]; RPL18 (BioGRID) [PMID 22939629]; RPL18A (BioGRID) [PMID 22939629]; RPL19 (BioGRID) [PMID 22939629]; RPL23 (BioGRID) [PMID 22939629]; RPL23A (BioGRID) [PMID 22939629]; RPL30 (BioGRID) [PMID 22939629, 26344197]; RPL31 (BioGRID) [PMID 22939629]; RPL37A (BioGRID) [PMID 22939629]; RPL4 (BioGRID) [PMID 22939629]; RPL5 (BioGRID) [PMID 22939629]; RPL6 (BioGRID) [PMID 22939629].
SNU13 interacts with RPL7 (BioGRID) [PMID 22939629]; RPLP0 (BioGRID) [PMID 22939629]; RPLP0P6 (BioGRID) [PMID 22939629]; RPS11 (BioGRID) [PMID 22939629]; RPS13 (BioGRID) [PMID 22939629]; RPS14 (BioGRID) [PMID 22939629]; RPS15A (BioGRID) [PMID 22939629, 26344197]; RPS2 (BioGRID) [PMID 22939629]; RPS23 (BioGRID) [PMID 22939629]; RPS24 (BioGRID) [PMID 22939629]; RPS3 (BioGRID) [PMID 22939629]; RPS4X (BioGRID) [PMID 22939629]; RPS5 (BioGRID) [PMID 22939629]; RPS6 (BioGRID) [PMID 22939629]; RPS7 (BioGRID) [PMID 22939629]; RPS8 (BioGRID) [PMID 22939629]; RPSA (BioGRID) [PMID 22939629]; RRP1B (IntAct) [PMID 20926688]; RRP7A (BioGRID) [PMID 22939629]; RRP9 (BioGRID) [PMID 33961781]; RRS1 (BioGRID) [PMID 22939629]; RSL1D1 (BioGRID) [PMID 22939629]; RUVBL1 (BioGRID) [PMID 25404746]; SAP18 (BioGRID) [PMID 22939629]; SART1 (BioGRID) [PMID 22939629, 26344197].
SNU13 interacts with SART3 (BioGRID) [PMID 33961781]; SF3B4 (BioGRID) [PMID 22939629]; SIRT6 (BioGRID) [PMID 34244565]; SMN1 (IntAct/BioGRID) [PMID 32296183]; SMN2 (IntAct/BioGRID) [PMID 32296183]; SMURF1 (BioGRID) [PMID 34662580]; SNCA (BioGRID) [PMID 36634849]; SNRNP70 (BioGRID) [PMID 29802200]; SNRPA (BioGRID) [PMID 35271311]; SNRPB (BioGRID) [PMID 35271311]; SNRPC (BioGRID) [PMID 35271311]; SNRPD2 (BioGRID) [PMID 35271311]; SNRPF (BioGRID) [PMID 35271311]; SNRPN (IntAct/BioGRID) [PMID 28514442]; SNW1 (IntAct/BioGRID) [PMID 22365833]; SON (BioGRID) [PMID 22939629]; SPICE1 (IntAct/BioGRID) [PMID 26638075]; SRP14 (BioGRID) [PMID 22939629]; SRPK3 (IntAct/BioGRID) [PMID 23602568, 32707033]; SRSF10 (BioGRID) [PMID 22939629]; SRSF11 (BioGRID) [PMID 22939629]; SRSF5 (BioGRID) [PMID 22939629]; SRSF7 (BioGRID) [PMID 22939629]; SSB (BioGRID) [PMID 35271311]; SSR3 (BioGRID) [PMID 22939629].
SNU13 interacts with STAG2 (BioGRID) [PMID 22939629]; STK36 (IntAct/BioGRID) [PMID 32707033]; SUPT16H (BioGRID) [PMID 22939629]; SURF4 (BioGRID) [PMID 22939629]; SUZ12 (BioGRID) [PMID 24457600, 27634302]; SYNCRIP (BioGRID) [PMID 26344197]; TARS1 (BioGRID) [PMID 26344197]; TBL1XR1 (BioGRID) [PMID 26344197]; TEX101 (IntAct/BioGRID) [PMID 30097533]; TIPARP (BioGRID) [PMID 35439318]; TOP1 (BioGRID) [PMID 35271311]; TPBG (BioGRID) [PMID 22939629]; TPR (BioGRID) [PMID 22939629]; TRA2A (BioGRID) [PMID 22939629]; TRA2B (BioGRID) [PMID 22939629]; TRAF6 (IntAct) [PMID 17353931]; TRIM25 (BioGRID) [PMID 29117863]; TRIM55 (BioGRID) [PMID 22939629]; TRIM67 (BioGRID) [PMID 36215168]; TRMT6 (BioGRID) [PMID 26344197]; U2AF1 (BioGRID) [PMID 22939629]; USP11 (BioGRID) [PMID 36490346]; USP15 (BioGRID) [PMID 28276505]; USP36 (BioGRID) [PMID 33852194]; USP37 (BioGRID) [PMID 26299517].
SNU13 interacts with UTP14A (BioGRID) [PMID 22939629]; VCAM1 (IntAct/BioGRID) [PMID 19738201, 22623428]; VCP (BioGRID) [PMID 29540532]; VTN (BioGRID) [PMID 22939629]; WASHC5 (BioGRID) [PMID 22863883]; WDR18 (BioGRID) [PMID 22939629]; WDR5 (BioGRID) [PMID 33022573]; WWP2 (BioGRID) [PMID 31048545]; XRCC6 (IntAct/BioGRID/HPRD) [PMID 16169070]; YY1 (BioGRID) [PMID 22939629]; ZBTB2 (BioGRID) [PMID 33301849]; ZC3H18 (IntAct/BioGRID) [PMID 22939629, 29298432]; ZGPAT (BioGRID) [PMID 28878014]; ZNF326 (BioGRID) [PMID 22939629]; ZNHIT3 (BioGRID) [PMID 25404746, 27594683]; ZRANB1 (BioGRID) [PMID 35944360]; ZW10 (BioGRID) [PMID 22863883].
SNU13 is in a complex with ACIN1 (CORUM) [PMID 12226669]; ACTA2 (CORUM) [PMID 12777385]; ACTG2 (CORUM) [PMID 12777385]; ALYREF (CORUM) [PMID 12226669]; AQR (CORUM) [PMID 12226669]; BCAS2 (CORUM) [PMID 12226669]; BRIX1 (CORUM) [PMID 12777385]; BUD13 (CORUM) [PMID 12226669]; BUD31 (CORUM) [PMID 12226669]; CACTIN (CORUM) [PMID 12226669]; CD2BP2 (CORUM) [PMID 12226669]; CDC40 (CORUM) [PMID 12226669]; CDC5L (CORUM) [PMID 12226669]; CDK12 (CORUM) [PMID 12226669]; CFAP20 (CORUM) [PMID 12226669]; CIRBP (CORUM) [PMID 12226669]; CPSF6 (CORUM) [PMID 12226669]; CRNKL1 (CORUM) [PMID 12226669]; CTNNBL1 (CORUM) [PMID 12226669]; CWC15 (CORUM) [PMID 12226669]; CWC22 (CORUM) [PMID 12226669]; DDX17 (CORUM) [PMID 12226669]; DDX21 (CORUM) [PMID 12777385]; DDX23 (IntAct/CORUM) [PMID 12226669, 14681455, 26912367, 30765414, 30975767]; DDX39B (CORUM) [PMID 12226669].
SNU13 is in a complex with DDX3X (CORUM) [PMID 12226669]; DDX41 (CORUM) [PMID 12226669]; DDX46 (CORUM) [PMID 12226669]; DDX5 (CORUM) [PMID 12226669]; DHX15 (CORUM) [PMID 12226669]; DHX16 (CORUM) [PMID 12226669]; DHX38 (CORUM) [PMID 12226669]; DHX8 (CORUM) [PMID 12226669]; DHX9 (CORUM) [PMID 12226669, 12777385]; DNAJC8 (CORUM) [PMID 12226669]; EBNA1BP2 (CORUM) [PMID 12777385]; EEF1A1 (CORUM) [PMID 12777385]; EEF2 (CORUM) [PMID 12777385]; EFTUD2 (IntAct/CORUM) [PMID 12226669, 14681455, 26912367, 30765414, 30975767]; EIF4A3 (CORUM) [PMID 12226669]; ESS2 (CORUM) [PMID 12226669]; FBL (CORUM) [PMID 12777385]; GNL3 (CORUM) [PMID 12777385]; H1-10 (CORUM) [PMID 12777385]; H1-3 (CORUM) [PMID 12777385]; H2BC14 (CORUM) [PMID 12777385]; HNRNPA1 (CORUM) [PMID 12777385]; HNRNPM (CORUM) [PMID 12777385]; HNRNPU (CORUM) [PMID 12777385]; HTATSF1 (CORUM) [PMID 12226669].
SNU13 is in a complex with IGF2BP1 (CORUM) [PMID 12777385]; IGF2BP3 (CORUM) [PMID 12226669]; IK (CORUM) [PMID 12226669]; ILF2 (CORUM) [PMID 12777385]; ILF3 (CORUM) [PMID 12777385]; ISY1 (CORUM) [PMID 12226669]; LSM2 (IntAct/CORUM) [PMID 12226669, 14681455, 26912367, 30765414, 30975767]; LSM3 (IntAct/CORUM) [PMID 12226669, 14681455, 26912367, 30765414, 30975767]; LSM4 (IntAct/CORUM) [PMID 12226669, 14681455, 26912367, 30765414, 30975767]; LSM5 (IntAct) [PMID 14681455, 26912367, 30765414, 30975767]; LSM6 (IntAct/CORUM) [PMID 12226669, 14681455, 26912367, 30765414, 30975767]; LSM7 (IntAct/CORUM) [PMID 12226669, 14681455, 26912367, 30765414, 30975767]; LSM8 (IntAct) [PMID 14681455, 26912367, 30765414, 30975767]; LUC7L2 (CORUM) [PMID 12777385]; LUC7L3 (CORUM) [PMID 12226669]; LYAR (CORUM) [PMID 12777385]; MAGOH (CORUM) [PMID 12226669]; MFAP1 (CORUM) [PMID 12226669]; MOV10 (CORUM) [PMID 12226669]; MTREX (CORUM) [PMID 12226669]; MYBBP1A (CORUM) [PMID 12777385]; NAP1L1 (CORUM) [PMID 12777385]; NCBP1 (CORUM) [PMID 12226669]; NCBP2 (CORUM) [PMID 12226669]; NCL (CORUM) [PMID 12777385].
SNU13 is in a complex with NOLC1 (CORUM) [PMID 12777385]; NOP56 (CORUM) [PMID 12777385]; NOP58 (CORUM) [PMID 12777385]; NPM1 (CORUM) [PMID 12777385]; NUDT21 (CORUM) [PMID 12226669]; PABPC1 (CORUM) [PMID 12226669]; PAXBP1 (CORUM) [PMID 12226669]; PLRG1 (CORUM) [PMID 12226669]; PPIE (CORUM) [PMID 12226669]; PPIH (CORUM) [PMID 12226669]; PPIL1 (CORUM) [PMID 12226669]; PPIL2 (CORUM) [PMID 12226669]; PPIL3 (CORUM) [PMID 12226669]; PPM1G (CORUM) [PMID 12226669]; PPWD1 (CORUM) [PMID 12226669]; PRP4K (CORUM) [PMID 12226669]; PRPF18 (CORUM) [PMID 12226669]; PRPF19 (CORUM) [PMID 12226669]; PRPF3 (CORUM) [PMID 12226669]; PRPF31 (IntAct/CORUM) [PMID 12226669, 14681455, 26912367, 30765414, 30975767]; PRPF4 (IntAct/CORUM) [PMID 12226669, 14681455, 26912367, 30765414, 30975767]; PRPF40A (CORUM) [PMID 12226669]; PRPF6 (IntAct/CORUM) [PMID 12226669, 14681455, 26912367, 30765414, 30975767]; PRPF8 (IntAct/CORUM) [PMID 12226669, 14681455, 26912367, 30765414, 30975767]; PUF60 (CORUM) [PMID 12226669].
SNU13 is in a complex with PWP1 (CORUM) [PMID 12777385]; RBM15 (CORUM) [PMID 12226669]; RBM17 (CORUM) [PMID 12226669]; RBM22 (CORUM) [PMID 12226669]; RBM25 (CORUM) [PMID 12226669]; RBM28 (CORUM) [PMID 12777385]; RBM39 (CORUM) [PMID 12226669]; RBM42 (IntAct) [PMID 14681455, 26912367, 30765414, 30975767]; RBM8A (CORUM) [PMID 12226669]; RNPS1 (CORUM) [PMID 12226669]; RPL10 (CORUM) [PMID 12777385]; RPL10A (CORUM) [PMID 12777385]; RPL11 (CORUM) [PMID 12777385]; RPL12 (CORUM) [PMID 12777385]; RPL13 (CORUM) [PMID 12777385]; RPL13A (CORUM) [PMID 12777385]; RPL14 (CORUM) [PMID 12777385]; RPL15 (CORUM) [PMID 12777385]; RPL17 (CORUM) [PMID 12777385]; RPL18 (CORUM) [PMID 12777385]; RPL18A (CORUM) [PMID 12777385]; RPL19 (CORUM) [PMID 12777385]; RPL21 (CORUM) [PMID 12777385]; RPL22 (CORUM) [PMID 12777385]; RPL23 (CORUM) [PMID 12777385].
SNU13 is in a complex with RPL23A (CORUM) [PMID 12777385]; RPL24 (CORUM) [PMID 12777385]; RPL26 (CORUM) [PMID 12777385]; RPL27 (CORUM) [PMID 12777385]; RPL27A (CORUM) [PMID 12777385]; RPL28 (CORUM) [PMID 12777385]; RPL29 (CORUM) [PMID 12777385]; RPL3 (CORUM) [PMID 12777385]; RPL30 (CORUM) [PMID 12777385]; RPL31 (CORUM) [PMID 12777385]; RPL32 (CORUM) [PMID 12777385]; RPL35 (CORUM) [PMID 12777385]; RPL35A (CORUM) [PMID 12777385]; RPL36 (CORUM) [PMID 12777385]; RPL36A (CORUM) [PMID 12777385]; RPL37A (CORUM) [PMID 12777385]; RPL39 (CORUM) [PMID 12777385]; RPL4 (CORUM) [PMID 12777385]; RPL5 (CORUM) [PMID 12777385]; RPL6 (CORUM) [PMID 12777385]; RPL7 (CORUM) [PMID 12777385]; RPL7A (CORUM) [PMID 12777385]; RPL8 (CORUM) [PMID 12777385]; RPL9 (CORUM) [PMID 12777385]; RPL9P7 (CORUM) [PMID 12777385].
SNU13 is in a complex with RPL9P8 (CORUM) [PMID 12777385]; RPLP0 (CORUM) [PMID 12777385]; RPLP1 (CORUM) [PMID 12777385]; RPLP2 (CORUM) [PMID 12777385]; RPS11 (CORUM) [PMID 12777385]; RPS12 (CORUM) [PMID 12777385]; RPS13 (CORUM) [PMID 12777385]; RPS14 (CORUM) [PMID 12777385]; RPS15 (CORUM) [PMID 12777385]; RPS15A (CORUM) [PMID 12777385]; RPS16 (CORUM) [PMID 12777385]; RPS17 (CORUM) [PMID 12777385]; RPS18 (CORUM) [PMID 12777385]; RPS2 (CORUM) [PMID 12777385]; RPS23 (CORUM) [PMID 12777385]; RPS24 (CORUM) [PMID 12777385]; RPS29 (CORUM) [PMID 12777385]; RPS3A (CORUM) [PMID 12777385]; RPS6 (CORUM) [PMID 12777385]; RPS7 (CORUM) [PMID 12777385]; RPS8 (CORUM) [PMID 12777385]; RPS9 (CORUM) [PMID 12777385]; RSL1D1 (CORUM) [PMID 12777385]; SART1 (IntAct/CORUM) [PMID 12226669, 14681455, 26912367, 30765414, 30975767]; SCYL2 (CORUM) [PMID 12777385].
SNU13 is in a complex with SF1 (CORUM) [PMID 12226669]; SF3A1 (CORUM) [PMID 12226669]; SF3A2 (CORUM) [PMID 12226669]; SF3A3 (CORUM) [PMID 12226669]; SF3B1 (CORUM) [PMID 12226669]; SF3B2 (CORUM) [PMID 12226669]; SF3B3 (CORUM) [PMID 12226669]; SF3B4 (CORUM) [PMID 12226669]; SF3B6 (CORUM) [PMID 12226669]; SLC25A5 (CORUM) [PMID 12777385]; SLU7 (CORUM) [PMID 12226669]; SMNDC1 (CORUM) [PMID 12226669]; SMU1 (CORUM) [PMID 12226669]; SNRNP200 (IntAct/CORUM) [PMID 12226669, 14681455, 26912367, 30765414, 30975767]; SNRNP27 (IntAct/CORUM) [PMID 12226669, 14681455, 26912367, 30765414, 30975767]; SNRNP40 (IntAct/CORUM) [PMID 12226669, 14681455, 26912367, 30765414, 30975767]; SNRNP70 (CORUM) [PMID 12226669]; SNRPA (IntAct/CORUM) [PMID 12226669, 14681455, 26912367, 30765414, 30975767]; SNRPA1 (CORUM) [PMID 12226669]; SNRPB (IntAct/CORUM) [PMID 12226669, 14681455, 26912367, 30765414, 30975767]; SNRPB2 (CORUM) [PMID 12226669]; SNRPC (CORUM) [PMID 12226669]; SNRPD1 (IntAct/CORUM) [PMID 12226669, 14681455, 26912367, 30765414, 30975767]; SNRPD2 (IntAct/CORUM) [PMID 12226669, 14681455, 26912367, 30765414, 30975767]; SNRPD3 (IntAct/CORUM) [PMID 12226669, 14681455, 26912367, 30765414, 30975767].
SNU13 is in a complex with SNRPE (IntAct/CORUM) [PMID 12226669, 14681455, 26912367, 30765414, 30975767]; SNRPF (IntAct/CORUM) [PMID 12226669, 14681455, 26912367, 30765414, 30975767]; SNRPG (IntAct/CORUM) [PMID 12226669, 14681455, 26912367, 30765414, 30975767]; SNW1 (CORUM) [PMID 12226669]; SPEN (CORUM) [PMID 12226669]; SRP14 (CORUM) [PMID 12777385]; SRPK1 (CORUM) [PMID 12777385]; SRRM1 (CORUM) [PMID 12226669]; SRRM2 (CORUM) [PMID 12226669]; SRRT (CORUM) [PMID 12226669]; SRSF1 (CORUM) [PMID 12226669]; SRSF11 (CORUM) [PMID 12226669]; SRSF2 (CORUM) [PMID 12226669]; SRSF3 (CORUM) [PMID 12226669]; SRSF4 (CORUM) [PMID 12226669]; SRSF5 (CORUM) [PMID 12226669]; SRSF6 (CORUM) [PMID 12226669]; SRSF7 (CORUM) [PMID 12226669]; SRSF9 (CORUM) [PMID 12226669]; SYF2 (CORUM) [PMID 12226669]; TCERG1 (CORUM) [PMID 12226669]; TCOF1 (CORUM) [PMID 12777385]; TFIP11 (CORUM) [PMID 12226669]; THOC1 (CORUM) [PMID 12226669]; THOC2 (CORUM) [PMID 12226669].
SNU13 is in a complex with THOC3 (CORUM) [PMID 12226669]; THOC5 (CORUM) [PMID 12226669]; THOC6 (CORUM) [PMID 12226669]; THOC7 (CORUM) [PMID 12226669]; TOP1 (CORUM) [PMID 12777385]; TRA2B (CORUM) [PMID 12226669]; TRIR (CORUM) [PMID 12226669]; TUBA1A (CORUM) [PMID 12777385]; TUBB1 (CORUM) [PMID 12777385]; TUFM (CORUM) [PMID 12777385]; TXNL4A (IntAct/CORUM) [PMID 12226669, 14681455, 26912367, 30765414, 30975767]; U2AF1 (CORUM) [PMID 12226669, 12777385]; U2AF2 (CORUM) [PMID 12226669, 12777385]; U2SURP (CORUM) [PMID 12226669]; USP39 (IntAct/CORUM) [PMID 12226669, 14681455, 26912367, 30765414, 30975767]; VIRMA (CORUM) [PMID 12226669]; WBP11 (CORUM) [PMID 12226669]; WTAP (CORUM) [PMID 12226669]; XAB2 (CORUM) [PMID 12226669]; YBX1 (CORUM) [PMID 12777385]; ZNF207 (CORUM) [PMID 12226669].